GO0042645 mitochondrial nucleoid
Rattus norvegicus, miEAA, miRWalk GO mature

microRNAs (1):
- rno-miR-145-5p
